# NONHSAG005289

Organism: Homo sapiens
Source: miEAA, NPInter mature

microRNAs (5):
- hsa-miR-216a-3p
- hsa-miR-299-3p
- hsa-miR-486-3p
- hsa-miR-489-3p
- hsa-miR-490-3p
